Disease: long QT syndrome 12
Species: Homo sapiens
Database: Rat Genome Database disease ontology annotations
Description: A long QT syndrome that has material basis in dominant inheritance of mutation in the SNTA1 gene on chromosome 20q11.21.
Identifier: DOID:0110653
Synonyms: LQT12; SNTA1-RELATED CONDITION
Parent terms: is a autosomal dominant disease; is a long QT syndrome
Evidence codes: EXP inferred from experiment; IAGP association of genotype and phenotype

Genes annotated directly (2):
- KCNC2 (potassium voltage-gated channel subfamily C member 2): IAGP from ClinVar PMID:25741868
- SNTA1 (syntrophin alpha 1): EXP from CTD; IAGP from ClinVar; IAGP from OMIM; 9 more
